# matrix side of mitochondrial inner membrane

Organism: Homo sapiens
Source: Gene Ontology annotations
Aspect: cellular component
Evidence codes: IDA direct assay; IEA electronic annotation; ISS sequence or structural similarity

The leaflet of a mitochondrial inner membrane that faces the matrix, including any protein embedded in, attached to, or peripherally associated with it.

Genes annotated directly (8):
- AMBP (alpha-1-microglobulin/bikunin precursor): located in, IDA PMID:23157686
- BDH1 (3-hydroxybutyrate dehydrogenase 1): located in, ISS
- COA8 (cytochrome c oxidase assembly factor 8): located in, IDA PMID:30552096
- DMD (dystrophin): located in, IEA
- DNAJC19 (DnaJ heat shock protein family (Hsp40) member C19): located in, ISS; IEA
- NDUFAF5 (NADH:ubiquinone oxidoreductase complex assembly factor 5): located in, IDA PMID:18940309
- NOA1 (nitric oxide associated 1): colocalizes with, IDA PMID:19103604
- PAM16 (presequence translocase associated motor 16): colocalizes with, IDA PMID:20053669

Identifier: GO:0099617
Parent terms: is a lumenal side of membrane; part of mitochondrial inner membrane
